Relations of Homo sapiens PCGF5 in MSigDB transcription factor motif sets, through Pathway Commons

PCGF5 has its expression controlled by FOXO4; GTF3A; HNF1A; IRF1; IRF2; IRF7; LEF1; MYOG; PAX4; STAT1; STAT2; TCF3; TFDP1; ZBTB14; ZEB1.